primidone
Homo sapiens, DSigDB

Evidence: approved drug, ChEMBL activity

Targets (1):
- AR (androgen receptor): Potency 17782.8 nM
